GO term: potassium channel activator activity
Species: Gallus gallus
Database: Gene Ontology annotations
Description: Binds to and increases the activity of a potassium channel, resulting in its opening.
Identifier: GO:0099104
Parent terms: is a potassium channel regulator activity; is a channel activator activity
Aspect: molecular function
Evidence codes: IBA biological aspect of ancestor; IEA electronic annotation

Genes annotated directly (5):
- AKAP9 (A-kinase anchoring protein 9): enables, IEA
- FHL1 (four and a half LIM domains 1): enables, IEA
- LRRC26 (leucine rich repeat containing 26): enables, IBA
- LRRC52 (leucine rich repeat containing 52): enables, IBA; IEA
- LRRC55 (leucine rich repeat containing 55): enables, IBA; IEA
